Transcription factor: ZNF780A (zinc finger protein 780A)
Species: Homo sapiens
Database: ChEA3 tissue library, colon
Content: genes co-expressed with the factor in samples of this tissue

Co-expressed genes (300):
ERVW-1, TRAPPC3L, FBXO15, GPR137C, CCDC169, CFAP69, HTRA4, AP002962.1, NXNL2, SPTLC3, PGBD2, SRD5A1, ZC3H11D, TOGARAM2, LINC02898, SPATA6L, SCRG1, CFAP251, RPS4XP5, FGF13, EFCAB6, CACNB4, TPH2, CYP46A1, KIR3DX1,
EPPIN, CCDC144A, OPRM1, KCNV1, CTCFL, ADAM32, NTRK3, TIGD1, SLC1A6, RGSL1, CASP14, AC008072.1, L2HGDH, TCAF2, PCDHA4, TMPRSS11B, CSMD3, KLRD1, ZNF493, ZNF471, ZNF37BP, GLIPR1L2, LCLAT1, ADAMTS16, TMEM213,
ANKRD20A3P, DYNAP, TCTN1, SULT1C5P, MCF2L2, RP11-574M7.1, ZNF37A, TMC2, CLN5, CYB5R5, ATP5F1AP10, POTEC, HTN1, RP11-453N18.1, TEX35, PLEKHD1, RP11-484L7.2, AKR1B15, GTF2IP7, AP003068.18, CFAP221, ZNF480, PPP5D1P, GALR1, SLITRK5,
TECRL, PARP15, UNC13C, POU5F2, KCNMB3, GRM1, ANKRD20A19P, ANKRD20A8P, GLB1L3, SLFN12L, LDHAL6CP, IQCF3, PUS7L, PINLYP, AC000367.1, RP5-1000K24.2, EML6, ZKSCAN3, CLLU1, TP63, KIF6, CDK4P1, CACNA1A, RP11-402K9.1, ZNHIT3,
INTU, AVL9, ASPA, UNC80, SLC7A14, MAGI2, NOPCHAP1, ZNF445, CCDC122, TTC34, AC004076.7, ZFP42, SSTR2, BTBD7P1, PLEKHA1, XRCC2, YWHAQP5, CCDC30, CTD-2062F14.2, CTD-2206N4.4, CTD-2554C21.2, APELA, GRM6, A2ML1, ANKRD30A,
CFL1P1, AC063976.7, PLA2G2C, KCNH5, OLA1P3, ZYG11A, TBC1D7, MGAT4C, RP11-386I23.1, FYB2, CYP4F8, ZNF99, HNRNPA1P54, CCL16, ZDHHC15, BSND, ANKRD18B, ZNF626, XKR5, ZNF562, ZNF333, TPRXL, KCNA7, SUCLG2P4, KCNB1,
RP11-99A14.1, SFT2D3, HYDIN, APOL4, METTL6, CCDC38, ZSCAN30, NFX1, PLEKHA5, C2orf92, ZNF285, FBXW12, TPTE2P2, RP11-762H8.2, TEX9, AP006285.1, AP006285.2, CRPPA, MTRFR, RP11-169L17.3, ST8SIA5, FAM228B, CCDC144BP, RP11-58E21.1, ZNF542P,
EFHC1, SEC14L6, AC008132.13, PLA2G4D, C2CD3, CHRM5, EFCAB3, TPTE, TTC7B, OR11A1, STK31, ACBD7, PKD1L2, PDE11A, MYO16, SCART1, BEND6, RILPL1, SCD5, DRC8, RP11-358L22.2, RP11-749H20.3, BEST3, GRM7, KYNU,
WHAMMP2, SLC24A2, SLC30A8, TRMT9B, FAM151B, RP11-484L7.1, ORC6, CD300LD, PGBD4, FAM47E, ZNF382, ARHGAP28, TNFRSF9, ZNF826P, FAM227A, FAM241A, AGBL1, PRDM14, OR7A5, ANKRD7, HRH4, IGFL4, SFXN2, LPIN1, DELEC1,
SLC22A2, SLC22A25, PATE4, ABCC9, CNDP1, FGF12, DNAH11, RP11-44F14.1, MTCO3P21, LDHAL6A, CNBD1, NEGR1, ZNF419, CRISP1, LCMT2, FRMPD2, ZNF225, GBP1P1, C2orf81, SLC4A8, NEK5, GCSAML, KRT18P59, CPAMD8, METTL8,
ANKUB1, GOLGA8IP, CFAP107, CDH7, ACOXL, ATAD3C, TPTEP1, GVQW1, NANOG, CEP126, DENND2C, ADGRD2, UNC45B, KLF8, CGA, BAGE2, AP4S1, PCDH15, C12orf60, SLC12A3, FAR2P1, DNMT3A, ABCA9, LRTM3, RAX2,
MORN3, ZP2, SV2C, CFAP92, ARMC10, MACROD2, USP8, CPN2, GYG2P1, VN2R3P, CEP43, SRARP, CEP89, CREG2, OR7D2, ZNF234, CCDC81, ZNF774, DRC7, GADL1, RBM28, TMPRSS12, SLC16A10, NWD1, ZNF667
